GO term: triterpenoid biosynthetic process
Species: Sus scrofa
Database: Gene Ontology annotations
Description: The chemical reactions and pathways resulting in the formation of triterpenoid compounds, terpenoids with six isoprene units.
Identifier: GO:0016104
Synonyms: triterpenoid anabolism; triterpenoid biosynthesis; triterpenoid formation; triterpenoid synthesis
Parent terms: is a triterpenoid metabolic process; is a terpenoid biosynthetic process
Aspect: biological process
Evidence codes: IEA electronic annotation

Genes annotated directly (1):
- LSS (lanosterol synthase): involved in, IEA
